# PMC2756960__F8

Organism: Homo sapiens
Source: Harmonizome dataset PFOCR Pathway Figure Associations 2024
Set type: pathway
Association: protein-pathway associations extracted from figures in published literature
Measurement: association by literature curation

Effect of DLK1 and RTL1 but Not MEG3 or MEG8 on Muscle Gene Expression in Callipyge Lambs (Pathway Figure Optical Character Recognition, )

Genes (7):
PTEN, IGF1R, IGF1, PARK7, IRS1, TXNIP, MTOR

Study: PMC2756960
Link: https://pfocr.wikipathways.org/figures/PMC2756960__F8.html
